Set: decreased percent body fat
Species: Mus musculus (genes given as human orthologs)
Database: Harmonizome dataset MPO Gene-Phenotype Associations
Description: less fat, relative to controls, as a percentage of total body weight (Mammalian Phenotype Ontology, MP_0005459)
Link: http://www.informatics.jax.org/searches/Phat.cgi?id=MP:0005459
Set type: phenotype
Association: gene-phenotype associations from phenotyping studies of knockout mice
Measurement: association by various assays depending on phenotype

Genes (78):
- ADIPOR2 (adiponectin receptor 2)
- AGPAT2 (1-acylglycerol-3-phosphate O-acyltransferase 2)
- AKAP9 (A-kinase anchoring protein 9)
- AKT1 (AKT serine/threonine kinase 1)
- APOE (apolipoprotein E)
- ARID5B (AT-rich interaction domain 5B)
- ARRDC3 (arrestin domain containing 3)
- ARSB (arylsulfatase B)
- BAZ1B (bromodomain adjacent to zinc finger domain 1B)
- BCAT2 (branched chain amino acid transaminase 2)
- CD36 (CD36 molecule (CD36 blood group))
- CDH23 (cadherin related 23)
- CEBPB (CCAAT enhancer binding protein beta)
- CHD7 (chromodomain helicase DNA binding protein 7)
- CLPS (colipase)
- CLTRN (collectrin, amino acid transport regulator)
- CNR1 (cannabinoid receptor 1)
- COL2A1 (collagen type II alpha 1 chain)
- CREBBP (CREB binding lysine acetyltransferase)
- DBN1 (drebrin 1)
- DDR2 (discoidin domain receptor tyrosine kinase 2)
- DGAT1 (diacylglycerol O-acyltransferase 1)
- DLG2 (discs large MAGUK scaffold protein 2)
- DLG4 (discs large MAGUK scaffold protein 4)
- DNAJC3 (DnaJ heat shock protein family (Hsp40) member C3)
- DOK1 (docking protein 1)
- DUOX2 (dual oxidase 2)
- EIF2B5 (eukaryotic translation initiation factor 2B subunit epsilon)
- ESRRA (estrogen related receptor alpha)
- FTO (FTO alpha-ketoglutarate dependent dioxygenase)
- GNAS (GNAS complex locus)
- GPAM (glycerol-3-phosphate acyltransferase, mitochondrial)
- GPR21 (G protein-coupled receptor 21)
- GPR50 (G protein-coupled receptor 50)
- GSK3A (glycogen synthase kinase 3 alpha)
- HMGA2 (high mobility group AT-hook 2)
- IDUA (alpha-L-iduronidase)
- IRS1 (insulin receptor substrate 1)
- KAT6B (lysine acetyltransferase 6B)
- KLF3 (KLF transcription factor 3)
- KMT5B (lysine methyltransferase 5B)
- LMNA (lamin A/C)
- MAPK8 (mitogen-activated protein kinase 8)
- MARK2 (microtubule affinity regulating kinase 2)
- MC2R (melanocortin 2 receptor)
- MCHR1 (melanin concentrating hormone receptor 1)
- MOGAT2 (monoacylglycerol O-acyltransferase 2)
- MSTN (myostatin)
- MYO6 (myosin VI)
- MYO7A (myosin VIIA)
- MYSM1 (Myb like, SWIRM and MPN domains 1)
- NCOR1 (nuclear receptor corepressor 1)
- NSUN2 (NOP2/Sun RNA methyltransferase 2)
- PCK1 (phosphoenolpyruvate carboxykinase 1)
- PCNA (proliferating cell nuclear antigen)
- PDE3B (phosphodiesterase 3B)
- PIP4K2B (phosphatidylinositol-5-phosphate 4-kinase type 2 beta)
- PKNOX1 (PBX/knotted 1 homeobox 1)
- PLIN1 (perilipin 1)
- PNLIP (pancreatic lipase)
- PNRC2 (proline rich nuclear receptor coactivator 2)
- PRKAR2B (protein kinase cAMP-dependent type II regulatory subunit beta)
- PTPN1 (protein tyrosine phosphatase non-receptor type 1)
- RBL1 (RB transcriptional corepressor like 1)
- RGN (regucalcin)
- SCD (stearoyl-CoA desaturase)
- SDC3 (syndecan 3)
- SERTAD2 (SERTA domain containing 2)
- SLC16A1 (solute carrier family 16 member 1)
- SLC25A21 (solute carrier family 25 member 21)
- SLC25A30 (solute carrier family 25 member 30)
- SLC30A7 (solute carrier family 30 member 7)
- TCF7L2 (transcription factor 7 like 2)
- TLR4 (toll like receptor 4)
- TNF (tumor necrosis factor)
- UMOD (uromodulin)
- USH1C (USH1 protein network component harmonin)
- XPNPEP1 (X-prolyl aminopeptidase 1)
